Organism: Homo sapiens
Source: Human Phenotype Ontology gene annotations

Genes with this phenotype in their diseases (1):
- ZMYND15 (zinc finger MYND-type containing 15): spermatogenic failure 14 (OMIM:615842, 3/3)

Phenotype: Round spermatid arrest
A failure of spermatogenesis to progress beyond the round spermatid stage. The round spermatid is the first haploid cells produced during spermatogenesis and normally further develop into mature spermatozoa. This abnormality can be visualized with testicular biopsy and is characterized seminiferous tubules with increased numbers of round spermatids with few or no mature spermatozoa.
Identifier: HP:0031040
Synonyms: Maturation arrest of spermatogenesis at spermatid stage
Parent terms: is a Spermatogenesis maturation arrest
